Organism: Homo sapiens
Source: Harmonizome dataset GO Biological Process Annotations 2025
Set type: biological process
Association: gene-biological process associations from curated gene annotations
Measurement: association by literature curation

Genes (171):
ABCB6, ADGRG1, AFF2, AFG2A, AGTR2, AIM2, AMIGO1, AMIGO2, AMIGO3, ANAPC7, APOD, ARNT2, ATXN1, ATXN1L, BAG6, BBS2, BBS4, BGLAP, BPTF, CA10, CDK5R1, CDK5R2, CDK5RAP1, CDK5RAP2, CDK5RAP3,
CENPF, CHD8, CIC, CLASP1, CLN5, CNTN1, CNTN4, CNTN5, CNTNAP2, COL4A1, CTNNA2, CTNS, CX3CR1, CXCR4, DDIT4, DHX37, DLX2, DMBX1, DNAJC30, DSCAML1, EEF1AKMT4-ECE2, EGR2, EML1, EMX1, EMX2,
EOMES, EPHA7, FBXW11, FOXG1, FOXJ1, FOXR1, GIT1, GIT2, GPR158, GPRIN1, GRHL2, GRIN2A, GRIN2B, GRIN2C, GRIN2D, GSX1, HAP1, HES5, HESX1, HSPG2, IER3IP1, JHY, KDM4B, LMTK1, MACROH2A2,
MAP1S, MATCAP1, MDGA1, MEIS1, MEIS2, MEIS3, MFSD2A, MINK1, MKKS, NCOA6, NDUFS4, NES, NF1, NFASC, NFIB, NIPBL, NKX2-1, NKX2-2, NOTO, NRCAM, NRG1, PAFAH1B1, PAX2, PAX4, PAX6,
PBX1, PBX2, PBX3, PBX4, PCDH18, PHF8, PHGDH, PITPNM1, PLXNB2, POMK, POU6F1, PPT1, PROX1, PTCH1, PTPN11, QARS1, RAB18, RAB3GAP1, RAPGEF2, RBBP4, RBBP7, RELN, ROBO2, ROGDI, RTN1,
RTN2, RTN3, RTN4, SCT, SCYL2, SETD1A, SHANK3, SHROOM2, SHROOM4, SIX3, SLC23A1, SLC6A17, SMARCA1, SMG9, SOX1, SOX11, SOX12, SOX14, SOX15, SOX2, SOX21, SOX3, SOX4, SOX6, SPEF2,
TBC1D23, TBR1, TGFBR2, TMX2, TUBGCP2, UBE3A, UFC1, UFM1, UGP2, UTP3, VAX1, VAX2, VCX, VCX2, VCX3A, VCX3B, VCY, VPS51, ZIC1, ZIC2, ZNF335

Set: brain development
The process whose specific outcome is the progression of the brain over time, from its formation to the mature structure. Brain development begins with patterning events in the neural tube and ends with the mature structure that is the center of thought and emotion. The brain is responsible for the coordination and control of bodily activities and the interpretation of information from the senses (sight, hearing, smell, etc.). (Gene Ontology, GO_0007420)
Link: http://amigo.geneontology.org/amigo/term/GO:0007420
